negative regulation of transporter activity (GO:0032410)
Danio rerio, FishEnrichr library GO Biological Process GeneRIF Predicted zscore

Set type: genes predicted for the term from their co-expression with genes already linked to it

Genes (59):
lhx2b scn8aa dio2 olfm1b kidins220b cldn15lb appb pcdh15a appa hsp70.3 gcgrb per1b kif5aa kif1b snap25a dmxl2 elavl4 leg1.1 msi2b igfbp2a elovl2 ctnnb1 zic2a mul2 islr2
ldb2a nsfa apc tfa angptl3 asic1a slit2 aldh1l1 leg1.2 prkcz ntrk3a pou4f2 tcf7l2 celf2 atp6v1b2b slco1d1 atp6v0cb clcn2b npas4a cdk5r1b spon1b snx25 lgr4 clstn1 igf1
zic3 abrab nrxn2a hsp90aa1.2 lurap1 ncam1a pcdh19 shbg camk1gb
